Organism: Mus musculus
Source: miEAA, miRTarBase mature

microRNAs (1):
mmu-miR-297a-5p

microRNA set: Kcnab1
